GO term: negative regulation of serotonin uptake
Species: Sus scrofa
Database: Gene Ontology annotations
Description: Any process that stops, prevents, or reduces the frequency, rate or extent of the directed movement of serotonin into a cell.
Identifier: GO:0051612
Synonyms: down regulation of serotonin uptake; down-regulation of serotonin uptake; downregulation of serotonin uptake; negative regulation of 5-HT uptake; negative regulation of 5-hydroxytryptamine uptake; negative regulation of 5HT uptake
Parent terms: is a negative regulation of neurotransmitter uptake; is a regulation of serotonin uptake
Regulates: negatively regulates serotonin uptake
Aspect: biological process
Evidence codes: IEA electronic annotation

Genes annotated directly (1):
- SNCA (synuclein alpha): involved in, IEA
